# L-pipecolate oxidase activity

Organism: Macaca mulatta
Source: Gene Ontology annotations
Aspect: molecular function
Evidence codes: IBA biological aspect of ancestor; IEA electronic annotation

Catalysis of the reaction: L-pipecolate + O2 = 2,3,4,5-tetrahydropyridine-2-carboxylate + H2O2 + H+. Delta1-piperideine-6-carboxylate is also known as 2,3,4,5-tetrahydropyridine-2-carboxylate.

Genes annotated directly (1):
- PIPOX (pipecolic acid and sarcosine oxidase): enables, IBA; IEA

Identifier: GO:0050031
Parent terms: is a oxidoreductase activity, acting on the CH-NH group of donors, oxygen as acceptor
